Set: TCFL5
Organism: Homo sapiens
Source: Harmonizome dataset JASPAR Predicted Human Transcription Factor Targets 2025
Set type: transcription factor
Association: target gene-transcription factor associations predicted using known transcription factor binding site motifs
Measurement: association by computational motif search
transcription factor-like 5 (basic helix-loop-helix).  (NCBI Entrez Gene Database, 10732)
Link: https://ncbi.nlm.nih.gov/gene/10732

Genes (2500):
CCDC166, MAZ, DIP2C, POTEH, USF2, POTEM, ZBTB12, ARHGAP35, FAM174C, PAOX, ASMTL, RBBP7, SEMA3G, KDELR2, FOXP1, APOLD1, PXDN, PUDP, ZNF787, GTPBP6, ARHGAP28, MAP7D2, H3C7, SS18L1, PRKCA,
RRP1B, GJA3, CABIN1, ADCY9, DENND5B, OTUD7A, COLEC12, NACC2, CERS1, ANKRD10, CCDC85C, FAM124A, SORCS3, TRIM71, ZNF667, PRRT4, LRIG1, REV1, RASA3, ZBTB14, GPR12, NUP210, NR4A3, PEAK1, DAZAP1,
RAB3A, DPEP3, NKX2-4, ADAMTS16, ADGRL1, RNF126, COG1, CBX7, TARBP1, SH3GL1, TFDP1, TTC28, IGF1R, AATF, PARD6B, ACVR1B, PUSL1, POGZ, CHSY1, PTPRT, BRD3, ADGRB3, SFMBT1, FBXL3, ZNF516,
UBE2N, PSMA7, SIPA1L3, ZNF367, DIPK1C, POTEJ, MEIS2, LOC100288966, LHFPL1, CHD1, FBXL16, ZBTB21, IRS1, ZDHHC9, EVL, TAF5L, URB2, TMEM132D, PANX2, NPPC, NOTCH1, SAMD1, TACC3, ELOVL2, TP73,
WRAP73, KCNJ4, CYBC1, CACNA1H, ATXN2L, AGPAT3, NSF, SLC66A2, LRP11, ANKMY1, CALY, ASCL2, IGDCC4, ZNF236, WNT7B, TMEM43, TIGD5, H2AC11, TEX28, LRRC27, WNT10B, MMP16, SVIL, LSM14B, SYNGR1,
AKAP8, FRMD3, SUMO2, PHYHIPL, HNRNPC, BCL11B, IRF2BP2, GRIK3, RAB33A, ABO, PCBP1, GLIS1, ANKRD29, SLBP, LPIN2, POU4F1, B4GALT6, PAXIP1, TBX18, SOX1, CYTH1, CDON, EZH2, DTNB, RGS19,
OPRL1, HES4, ADCY8, EBF3, RASGEF1C, NKX6-2, HP1BP3, PHIP, DVL1, ENTREP2, SHROOM2, TSPY10, DLGAP2, ERICH1, KIF26B, JAG2, SLC35E1, EGLN3, SPTSSA, GRID1, JAK1, RASGEF1A, TNS3, FGFR2, ELFN1,
SMAD2, NR3C2, USP9Y, VIPR2, B4GALNT4, SLC7A5, DENND1A, RPS6KA5, NRCAM, AXIN1, PTPN3, PALM2AKAP2, FOXK2, CHCHD4, FAM53B, INSM1, LONP1, UXS1, TKTL1, IFT25, TSPAN5, SFR1, PATZ1, EHMT2, ZNF541,
SF1, SLC25A33, KHSRP, NRARP, PPP2R3B, GADD45B, ATP2B1, CNOT6L, AKAP17A, PHF21B, DCAF1, PDZRN3, DCBLD2, IKZF2, KRI1, TCTA, CD99L2, LRP12, PDS5A, KBTBD11, ERAP1, FOXQ1, GPC1, ACHE, DIPK1B,
PGBD5, ZDHHC14, BLACAT1, RBM15, PTBP3, YDJC, CNKSR3, CLPTM1L, ZMYND19, VWCE, TTC3, PIGP, BACH2, GABBR2, SHISA8, ARHGAP12, NLRP3, ZCCHC14, RBM14-RBM4, QRICH1, ADRA2C, LYPLA1, SGPP1, ANKRD37, KIF21B,
SIX2, DENND6B, DCLK3, SNX25, RAB40B, ANKRD44, GSC2, ARHGAP39, SLC52A2, CEBPA, ZNF652, KCTD12, MRPL40, MAFG, FLRT1, SLC38A2, FAM78A, RNF145, KCND3, ATL2, TRAF3, SOAT2, MRPS34, ESYT2, ADI1,
RNFT1, RFLNA, SRCIN1, CHUK, ID2, CLSTN1, ASIC1, ELOVL7, DHX15, SLC26A1, LSAMP, DUSP2, GNPTG, SYN2, MSANTD3-TMEFF1, THAP7, TMCC1, EPHA6, RCAN1, SSH1, ATOH7, EMD, DAGLB, ULK2, SIX5,
HTR7, STRN4, KLRG2, TMEM185B, CDH2, MAFA, NKIRAS1, PDGFA, CHRM3, TOLLIP, KCNH2, APP, GFER, ABCA2, RPL22, ANKS6, DHRS13, RRAGD, GPR68, RNF212, STAU2, IGSF9B, RNF227, NETO2, FAM120B,
SAP30, SSX2IP, SULT4A1, CHST1, SALL3, MBNL3, AUTS2, AMIGO1, VPS16, SRSF2, COMMD3-BMI1, IQANK1, POU3F1, UBE2L3, PHF2, MAPT, TMEM171, RAPH1, DRC4, CRH, NUCKS1, DRD1, RTN4RL2, GPR143, PER3,
HCFC1, EIF4E1B, SNCB, MCUR1, SCRIB, RNF167, SLC25A11, SLC75A1, NOXO1, TMTC4, MYO9A, KMT2C, RBFOX2, VPS26B, COL23A1, EPB41L4B, PARD3, QSOX2, USP48, MOCOS, KLF15, WDR1, TLX3, DUSP3, RBFOX3,
KCNG3, CPEB2, PACS1, UBALD1, PGRMC2, PPDPF, WIPF1, DBNDD1, EPB41L3, ACTN4, CAMSAP1, ENO1, SLC4A11, SLIT3, DOC2B, STK39, TMEM187, APEH, PCNT, NKAIN1, VAMP2, CSTB, RTL6, BNIP3, GRIK4,
NANP, TOP1MT, MAP1LC3B, DCUN1D2, SLC9D1, SAMD10, RNF228, TPPP, ABCA5, MYLK, ELF2, MAP2K7, IBA57, SLC9A3, LEPROT, LARP4B, EPPK1, H3C13, SH2D6, RARS1, MINK1, CDK19, CD55, ARFGAP3, KIAA0319,
SYCP2, EIF3K, MAP4K1, TANC2, ABHD3, ADRA1A, HDGFL3, H6PD, CD47, SLC12A2, SCD5, TRADD, EGLN2, TSR3, PURB, CSNK1G2, KLF16, SYT3, TP53I11, WDR86, COX20, TBC1D16, NRG4, TMEM266, TSPAN7,
PRICKLE1, RFNG, LY6H, NEDD4, KDM7A, SLC5A3, PIK3CB, GNA13, UBL4A, ADAMTS10, ECPAS, H2BC26, ARGLU1, RPUSD1, DMXL2, MYO1E, LNX1, SMARCA4, ENTPD5, BBOF1, ROCK1, BHLHE23, MTCH2, MYCL, CFAP276,
SH3RF1, DLGAP3, LRRC58, LRRN2, PLD6, SCGB1D1, OTUD1, PDZD4, USP12, ALG1, NAGPA, DALRD3, IMMP2L, MED26, CCT8, RNF130, QKI, ADAM12, TMEM170B, COXFA4L2, LRRC14, KMT5B, SMKR1, RPS6KA3, PITPNM3,
PEMT, ADAP1, DGCR8, SOX11, SUSD4, NR2F6, CRAMP1, CDV3, KIAA1217, DPYSL3, CCSAP, TMEM215, TXN2, UNC5A, PRKCZ, LAMP1, SNRNP70, STK24, ARL4C, POU2F1, CALM3, TFAP4, DICER1, ADRA1D, NGF,
CACNA2D2, PARD6G, LRRC20, TWIST2, BTG3, TENM4, TMEM18, PYGO1, FNDC10, SNED1, PITPNM2, PRDM15, TM2D2, FAM171A1, ZNF248, DTNBP1, GAREM1, ATRN, PROK2, TMEM271, GAMT, LMBR1, IQSEC2, NOL4L, FAM246A,
DIDO1, TADA2A, SLC20A2, TMEM250, JAKMIP1, TIGD2, FAM13A, RELN, SNRK, LRRC26, SYNJ2, HRH3, LRRC75A, CELSR1, CCDC170, RAPGEF1, CFAP97, TEX38, TGFBRAP1, ATOX1, LRIG3, ARC, AGO4, MACROD1, RASSF2,
WDR87, STKLD1, RNF103-CHMP3, SCUBE1, ABITRAM, GAD2, SNAPC4, CTXN1, ELOVL5, POLR3H, PRKD2, AJAP1, NHLRC1, TUBA1B, CASTOR2, GNB4, SEC16A, BRD1, RAN, REXO4, G0S2, R3HDM2, PNCK, CPT1A, TRIM35,
PTK2B, BARX2, FAM47E-STBD1, PLPPR1, RGS17, HSF1, BOP1, SPTBN2, LAMA1, MNX1, PABPC1, NFYB, CHCT1, SLC45A3, THNSL2, NATD1, TGIF2-RAB5IF, HCN2, TCF20, SOD2, UXT, SCMH1, SEMA7A, NAPB, EEA1,
PRR12, CREG2, ATP2B4, PTK2, NT5C3A, DIRAS1, TXNDC5, GDPD5, TCF3, RGS11, MED16, SLC41A2, NPTX1, GLT8D1, KCTD9, ECI1, ASH1L, MSTO1, TCFL5, DHDDS, RNF19B, MEIOSIN, GLB1, CHRM4, H4C15,
ARL5A, LRRC38, ADAM10, AKAP10, ZC3H8, LGI2, SLC25A30, PCDH8, CHRAC1, INPP5A, RNASET2, LYNX1, CDC34, USP32, POTEI, LRFN1, STARD7, BMP3, LBR, PKDREJ, BCLAF1, GRIK1, INTS12, PEX5L, WNK3,
LRRC42, PCOLCE2, LAMC1, PRKCE, ATP9B, RALGPS2, CAMSAP3, BLTP2, FAM163B, LMNB2, SLC22A3, TMEM60, SEL1L2, KCNA7, PWWP2A, TUBGCP5, ARHGEF12, ZNF692, H2AC25, PMEPA1, ANKZF1, ATG9A, GRK4, DNMT1, RASGRP1,
TIFA, APBA1, XYLT2, FZD8, DNAJC14, CBX6, SOX4, PLPP2, SIVA1, TRIM47, EPHB1, CRMP1, NT5M, ARMC7, TAOK1, FNBP1, CEP19, NSD3, SHB, TBCD, RNF149, MBOAT2, ST3GAL2, PRDM4, CRIPT,
ASPNAT, MYCBP2, CCDC40, CHAMP1, CUEDC1, GAB2, GADD45G, RECQL4, TRPM7, FRAT2, FZD9, OTUD4, CTDSPL, SPCS3, NUDT3, ANP32E, CDC42BPA, LARP6, LRFN2, ATP2A3, ETF1, MGLL, YEATS2, TEAD1, SRSF6,
DUSP8, KHDRBS1, SMARCC1, CCNI, FAM53A, ENOPH1, FBXO31, METAP1D, SLC36A4, BEGAIN, MORC4, FAM184B, RNF44, AHNAK2, PSMG2, SPIRE1, CHTF8, DERPC, MOAP1, LYSET, C1QL1, HDAC7, JAZF1, RHOA, FOXP2,
EIF4E3, KDM1B, TPMT, SHISA6, AP1S2, GSG1L, ACVR2A, TMEM145, CEBPD, VOPP1, PAQR9, MAPK3, HDAC9, FSTL3, IGF2R, TRANK1, CARD16, GIGYF1, STXBP6, ACACA, IRAK1, FOXO3, ARL8A, TAF10, CDCP1,
WNT9A, BUB1B-PAK6, SACK1H, SPRN, CREG1, STAC2, NES, NCOR2, GJB2, L3MBTL4, PLXND1, AGO2, ZFYVE21, SPATA2L, DRC5, RALGDS, CCNE2, ZBTB46, NXPH2, TBC1D9B, GSR, MPC1L, CRTC1, PHF12, KLF13,
EIF3A, CTF1, ING5, OGDHL, INSYN2A, LOC102724428, EIF4H, H2AC19, INSR, LPAR1, JUN, TEX22, ANP32A, BCAR3, TMEM237, COPG2, RBM38, LRRC47, SLC9A7, KHDRBS3, FTCDNL1, CDC42, RNF166, CTU2, POLE4,
MIF4GD, LRP6, CDT1, ARHGAP20, MPST, SOCS6, ZNF280D, ADGRL3, YPEL1, PALM, CRTAC1, CCDC110, SLC6A11, TBC1D9, ADAM23, NELFB, BATF3, RANBP3, ITPK1, PLLP, DONSON, NALCN, IGFBP7, STAT1, CIPC,
RARRES1, PLPPR3, GRIN3B, ZNF860, LLGL1, COQ2, RASSF1, GATD1, IQSEC1, PYCR3, TACSTD2, TYSND1, PROC, NSMCE4A, DNPEP, EFNA1, PRKAA2, PLPP3, SESTD1, ADAMTS20, RASGRF1, NUMA1, UQCR11, SFTPA2, CXCL16,
CDK2AP1, RNF157, IGFBPL1, PCBP3, DUSP28, MTCL1, AP4E1, BRD4, CDKN2A, KIF1B, FAM168B, HYI, HSF2BP, DEGS2, TWIST1, ATP6V1B2, SUGP2, NTN4, SAYSD1, PHF7, MAGI1, USP4, CHD6, TMCC3, GPR161,
PRR20E, EPHB2, TRMT61A, DRD4, PFN3, SPDYE10, POU3F3, BEND3, TXNL4A, USP37, CNOT9, LHX5, ATP9A, KATNAL2, ZHX3, ACO2, ZZZ3, HBA2, AFAP1, PPP3CA, AXIN2, RBFA, PPP1R3D, ERC2, TCERG1L,
SLTM, SFRP1, SLC22A23, CDC42EP4, DNAJC13, MCRIP1, ABLIM2, PPP6R1, HEG1, CDK9, CACNB4, ZNF385D, MLH3, RADIL, MMP28, SOX7, ETNK2, ZBTB44, ZNF605, CHFR, GAK, TMPPE, ZBED4, POLRMT, TRIM3,
STK32C, ZNF518B, DKC1, NDUFA2, NOM1, WAPL, LHX4, FYCO1, ZFR, LYNX1-SLURP2, LIAT1, CYB5A, LONRF2, PTAR1, SHOX, UBE2R2, DISC1, ANKRD36B, RSPO4, FST, PTPRS, B3GALNT1, AP3D1, PWWP2B, P4HB,
ACADL, TRAPPC10, RASL11B, DIP2A, BCL7B, TMEM59L, PKDCC, PIM2, MRPS6, DLL4, STAT5B, HNRNPD, INPP5K, KDSR, TLCD3A, VKORC1L1, ST8SIA3, PTF1A, ABI2, IFRD2, TMEM116, USP36, SAFB, FAM178B, THAP12,
TIMM13, PPTC7, NT5C, MYO5B, MVD, FLRT2, ITPRIP, TRIB1, RIMS2, PDCD7, BIRC3, NKAIN2, ATRNL1, U2AF2, OSTF1, NMRK1, NOP14, KIF17, ICMT, KCTD15, ANKRD13D, HM13, SENP3, DPY19L1, MTMR7,
BNC2, HMX1, FBXO21, NAPRT, TDRD7, TRIM33, TCF15, GNAQ, UBE2E2, ATP5PO, DUSP6, S1PR2, HIRIP3, C5, SPAST, PITPNA, DUSP12, HDAC5, PAXBP1, ZSWIM9, TEX30, PIAS4, SLC25A37, KCNMA1, PDF,
CKAP5, NEMP2, PPP4R1, TBC1D10B, MYL11, GFPT1, SUV39H2, CANX, MAD2L2, RAPGEF5, SLC17A3, DACT2, KCNQ2, NCKIPSD, TMEM65, FAM222A, PRMT3, CALB2, RUNX1T1, KDM2A, GSE1, SOCS4, VAV2, SMG6, SYCE1,
HEATR5B, GPATCH11, PDRG1, TTC9C, HNRNPUL2, CELF4, AHDC1, ZNF385B, UBE3A, SNRPA1, FOXL2, ZNF704, NUBP2, TCF24, ZC3H7A, SAXO2, EFL1, STON2, SURF4, IGDCC3, IRX2, NPTX2, PHLDA2, SLC2A13, LRRC32,
TSNARE1, MTA2, TRIM27, TMEM54, HTR1D, TXNRD3, AGMAT, CC2D1B, CBL, SERPINB6, TLE5, TNFSF4, RPH3AL, ELOVL4, TRAP1, SP4, RASAL1, JPH1, ALS2CL, TMIE, CDC25B, CENPB, CHN1, CLU, ABCB10,
HMGA1, ANO4, SNX19, STK25, POLR2E, TSTD1, EGR4, PPP1R14A, PLEKHA7, SPTBN1, FOXRED2, RGS12, CIB1, UBE2D3, TPTE, MYO10, ZNF445, BICD1, JOSD1, MPPE1, RNF216, MAFK, PIEZO1, PDXK, YIPF3,
PCSK1N, DNASE1, SLX4, MFSD1, WRNIP1, PREX1, PFN4, POPDC1, BMP7, PDZD8, MMAB, H2AZ2, FOXK1, MYPOP, FASN, TFDP2, MFHAS1, MTNR1A, GPLD1, DTYMK, RACGAP1, USP28, RGS7, TMEM163, DPEP2,
PHC2, TUSC1, ATXN1, ARHGAP32, PIGU, SHANK2, DUSP7, HCN4, THAP1, ARRB2, HNRNPDL, SMAD9, ANKRD18A, RIC8A, BET1L, CABLES2, NIN, ANKRD26, MTUS2, YTHDF1, APRT, CCDC88C, DIPK2A, PLD5, EGR2,
SLC7A1, GCNT4, ADIPOR1, TRIM45, TFCP2L1, RAP2B, WTIP, TADA1, SMYD3, BPNT2, LHFPL3, SMCR8, STRBP, SELENOO, LRP8, IRS2, COL5A3, CARD10, CLIP1, HNRNPU, CCNQ, SYT7, GAS7, P2RY1, RORA,
DCTD, CADM4, FOXO1, ONECUT1, PTPRN2, RAB35, HOXA4, CXADR, PRSS27, CASKIN1, CIAO3, ANKRD34B, KLF4, HACD1, TUBB4B, ENAH, PABPC4L, PACS2, FMR1, MED25, SCAI, LRRC34, LRRIQ4, THAP4, JAG1,
CTNND2, ASPH, MEGF6, LZTS3, MRPL41, PPFIA2, HBA1, RAB12, RBPMS2, WNT3A, ZNF594, TNFRSF10B, TLE1, ZNF423, DYNLT1, QTMAN, MAN1B1, AQP5, SMCO4, FAM20A, UBE2D4, URGCP, PDSS1, FZD10, BRD7,
SLC6A2, BCL2L12, IRF2BPL, SOCS1, SAMHD1, NOP56, DCHS1, GNG4, TGFBR2, MRPL30, SPPL3, POTEB3, MAPK11, SHC2, CEP83, ADAM9, ZDHHC11B, GNPDA1, COX15, ZNF503, PDIA4, B3GALT6, ITPR1, SPRED1, TBC1D3G,
DUT-AS1, HECTD1, LDB2, KCNQ4, AURKAIP1, NTSR2, STX1A, PKMYT1, SFXN4, ZNF835, ZNF384, DYRK3, MEX3D, GLB1L2, EIF2A, TJP1, SLC25A6, DOCK10, NCAPG2, DPYSL4, CORIN, PKNOX1, DUSP4, MAN2B2, TMEM204,
IFT38, CHORDC1, FAM169A, SOBP, HMGB2, ERO1A, CDC37, LRRC45, KLF12, SIGIRR, CENPP, CHRFAM7A, EHMT1, POLR2L, SLC6A3, GCSH, SUPT16H, MCF2L2, ASB13, NXN, SYNCRIP, PTCHD1, FLNB, RCOR1, NPDC1,
SRSF4, CBX2, UNKL, PLEK2, SOX8, LMF1, CNIH2, SCML2, FBXO30, RPL14, APBB3, SLC35A4, NEUROG2, LIN9, WDR27, DUSP5, HAGH, FAHD1, KLF14, SHISA9, LSM4, FBXL13, CDK2AP2, MAPRE2, SHMT1,
TMED7-TICAM2, SERINC5, MIER2, SCGB3A1, ZNF10, POLR2J3, TERT, KCNA1, HEMK2, RTKN, FSTL4, NCAPG, GGH, TCEA3, GBX1, PHYKPL, NELFA, C1QTNF6, SCLY, PDHB, SLC25A23, LIPT2, POLD3, LUC7L2, TMEM179B,
NBPF3, TRIM11, BCCIP, SETD2, TBC1D20, PINX1, PLCXD1, KIF12, NEURL2, TIMM21, C8G, FBXW5, RAD21L1, GAA, SCO2, SRRM5, CTXND1, RAB4A, DDIT3, MBD6, CD320, MAN1A1, SKIL, PIP4K2A, CAVIN3,
MAP2K5, DGKD, XPO5, RNF170, NDUFA11, UNC93B1, CSAD, APAF1, IKBIP, ATG7, TRAPPC11, RWDD4, HERC1, NTF3, DRGX, TENM2, ANKRD31, SINHCAF, CPXM1, VMO1, SLC16A10, ZNF596, SFRP2, TRAPPC5, SCAF1,
GTF2A1, PRPF8, PSMA1, PDE3B, POLA2, UPF1, PRKX, UBXN4, PAN3, BMP8B, ZNF777, RANGAP1, H3-3B, TMEM50B, IFIT5, PRUNE2, TRIB2, FA2H, AP3B2, SLC25A12, KCNA3, ANKRD27, SLC30A4, FN1, HOOK3,
PSTPIP2, GVQW3, FCHSD2, HPGD, TMEM47, PURA, FANCA, ICA1L, SOX12, CMIP, LRRC24, USP13, TUBGCP3, KIF24, NUDT2, BAIAP3, USP49, ANKRD63, EFS, AGTPBP1, SLC30A8, TPT1, NEIL3, SH3BGRL, ADGRB2,
LIN54, CLIP2, RPL18A, RASEF, ABCE1, ANAPC10, FN3K, SEPTIN11, ANPEP, PLCL1, GRB10, IER5L, CRLF1, XPO4, CLDN3, FOXD1, PPIA, MSL3, SATL1, ZNF711, RHOBTB1, CHCHD3, MTG1, IGFBP3, IFT81,
FOXL2NB, CENPV, PRPSAP1, PSAT1, E2F6, PRKAG2, MAF, ALOX15, LRP5, ASXL3, HSF4, CHLSN, TXLNB, BNIP2, POMGNT2, HMGN4, HNRNPAB, FAXDC2, CHIC2, MAGI2, RCC2, SVEP1, FXYD6-FXYD2, ATG12, HMGN3,
MYO1D, BCL2, C1QL2, LAMA5, METTL26, ZBTB20, NAA25, GALNTL6, ST20-MTHFS, CDKN2B, MTSS1, IRX4, OSR2, SCAF4, REST, KIAA1614, HOMER1, AKT2, B3GAT1, GRK5, TESC, RP9, BBS9, UNC79, CRY1,
BTBD7, FAM135B, C2CD2, SRRT, CHCHD7, PPP1R1C, CCZ1B, SORCS2, KLF2, MTA3, ID4, GRIN3A, SAMM50, DUSP16, ENDOD1, KLHL34, B3GALNT2, DSN1, RBM20, HPRT1, ANOS1, DMRT1, ZNF496, CNNM2, TCF7,
GET4, COLEC11, KLHL25, ZNF287, METTL5, UTF1, RABL6, EFNA2, RGCC, HOXA5, EIF2AK1, ADA, HS3ST4, ACKR4, ANO1, SPNS2, GPR176, NDUFAB1, ATXN7L3, VARS2, CDC16, SLC7A2, F8A3, DEXI, WDR33,
TRAK1, TOMM5, SLC8A3, CENPVL1, DNPH1, NCKAP1, SAMD11, FOXJ2, USP22, KCNQ3, GRHPR, RGMA, ANKRD9, TMEM240, GAS6, MEGF11, WNK2, GSPT1, KLHDC3, PPIF, ACAP3, AGRN, PCED1A, USP42, CKB,
MACROH2A1, LINGO2, EIF2S3, NIPAL4, RALGAPA2, HES6, SF3A2, ZNF280B, ERRFI1, TMEM97, DDX28, ESRP2, JMY, H2AZ1, PSCA, NFIX, UTRN, VAV3, NR4A2, EFNB2, ATP5ME, NECTIN1, CNOT12, GABRB1, GABRA4,
EXD3, NOXA1, PLXNA3, FAM89A, EEPD1, AK7, NCOA6, BTBD1, MAP3K9, GALNT11, PNN, HOOK2, RAB8A, PRB2, MLLT3, TBC1D15, KDM6A, ISL1, PDGFB, NAAA, SH3BP4, ABHD17B, GNG12, ANKRD33B, GPR157,
GOPC, TRIM50, FKBP6, MAD1L1, MAN1A2, LIMD2, PACSIN1, RPS17, SAMD4A, ZNF275, HRAS, CDCA7L, ZNF638, FAM81A, MKX, TEX15, FOSL1, NMT2, PHF1, SETBP1, FMNL3, HNRNPR, NR0B1, TOX, DYNLL1,
MCPH1, ZCCHC24, ELP2, SLC39A6, EOLA2, PKP2, BRCC3, B4GALT5, GDF7, SHISA3, ADAMTS8, SAPCD2, ANHX, ZNF394, BID, ILF3, ANAPC2, PKD1, TEAD4, RING1, INPP4B, EHBP1L1, CARMIL3, NDUFC2-KCTD14, MFSD8,
PCID2, GAS1, DDX54, SAP130, SRRM4, ALX3, TRIM65, ACIN1, RAD23A, RPRM, NKX2-6, N4BP2, ATOH1, CADPS2, LAD1, PLSCR4, GSDME, PTPDC1, RDH14, MCM7, COASY, CASK, SMURF2, AK8, FBRS,
STAU1, DVL2, TM2D3, MYBL1, FGD5, EXOSC6, KRTAP12-1, KRTAP12-2, ABHD18, NOTCH3, XRCC3, HIBCH, FMO5, ANKS1B, FZR1, APEX2, DNMBP, CSK, FOXP4, PPP5C, SHPRH, VSTM4, PUM1, EOMES, E2F1,
CBLN1, SNTA1, TUBG2, KCNS2, RNASEH2A, FOXD2, RPS19, CDK4, ECE1, TOP3A, UNCX, NMU, FNBP4, DGCR6L, ATG4B, KLHL21, MBTPS1, KCNH1, THEM6, KPNA4, NRG3, PAH, SEPHS1, MAJIN, PADI2,
ALYREF, ZNF653, TNRC6C, IFNAR2-IL10RB, NRAS, SMIM10L2B, CLEC2L, GTF3A, CYB561, GOLGA8M, UBFD1, EARS2, ELOB, PRDM14, OXCT2, LRTOMT, KCNK17, NCOA3, CASP3, CPSF7, SDHAF2, CYREN, DENND4B, RILPL1, SP3,
UBE2V2, DECR2, HS3ST1, PIGZ, NCOA2, SETX, SPTB, HOMER3, VPS35, ORC6, CLTCL1, HMGA2, POLD2, WASF1, DNAJC1, AKT3, ZNF511, ZNF511-PRAP1, SACK1F, PITHD1, GPRIN1, CTSO, TMEM147, CRAT, IFT80,
CDH15, PANK4, MYO9B, HAUS8, KPNA1, CASZ1, AKR1B1, PDPK1, ZNF18, CEP43, MPZ, ABCG8, SH3RF3, ARFRP1, ZNRF2, SEC11A, CAMK2D, COPRS, RTN4RL1, BRF1, SYNE1, DYNLT2B, PAX6, ZFAT, TENT4A,
ANKLE2, SPOP, MNT, PTCH1, TBC1D7, CYRIB, MAPK12, PLTP, SHANK3, ZFPM1, POC1A, SBNO1, ADISSP, SUSD6, PLEKHJ1, FAM131A, ACOT7, PSRC1, FBXO5, SLFN13, YPEL3, CNGA4, FHIP1B, GPR153, DDX39A,
GXYLT1, NUDT8, CBX4, STX16, SARS2, MAN1C1, GFOD1, CNTNAP3, MYO5A, STARD10, MYB, ARAP2, HAPSTR1, PIM3, CAMKV, LOC102724023, SFMBT2, SPON2, GFUS, PRSS12, KDM5B, ALX4, WDSUB1, CNBP, SLC6A9,
L2HGDH, DMAC2L, SORL1, MRPS7, DLGAP1, STC2, LTO1, NIBAN1, USF1, GIT1, ZC3H18, ADAM19, LRPAP1, APLN, MADCAM1, HHIP, SSBP2, SDC3, ZBTB17, HACD3, PBRM1, KCNK5, RSAD2, STBD1, TTLL12,
ZFAND4, NME3, CORO7-PAM16, DNAJA3, COX6A2, KCNC4, DSCAM, TRIM14, PFKFB3, TBL2, INPP5E, SCARF2, GCNA, COX18, MRPS25, SLC33A2, PGP, ISG20L2, METTL25B, SYPL1, FBH1, MAGEF1, ANAPC1, FAXC, FAM193B,
CPNE7, RGPD6, REEP5, BCOR, MAPK8IP2, OPRK1, FBXO42, SZRD1, MROH1, HESX1, APPL1, HS3ST6, ICAM5, ZMYM3, POLN, HAUS3, TM6SF1, MLH1, EPM2AIP1, PCYT2, MCAT, NRXN2, PLXNB2, ASTN2, PXDC1,
MMP21, CHD7, HRK, ADAMTS17, PHAF1, ATAD3A, PLCH1, IDI1, WDR37, SCAPER, DDX49, ABCA3, CRACDL, KIAA0930, ACTR3C, CDS2, SLC2A4, HNRNPA1, CBX5, IMPA2, MED15, PITPNC1, TCTN1, CDKN1C, GSC,
QARS1, ZNF644, FBLN7, DCAF16, FOSL2, UBE2G2, BMP2K, SYTL3, UBL3, LENG9, SYNGAP1, OTULIN, MEIG1, DCLRE1C, ADORA2B, MSL2, GADD45GIP1, TMEM245, RPL8, ESS2, ZNF891, TMEM185A, PCDHGA8, DHRS12, SURF6,
TMEM276, PPP2CA, CRYBA2, LPCAT1, GALNT18, ZPBP2, USP25, NCAPH, DNAJA1, DNAJC11, TMEM131L, RNF141, QRICH2, ZNF837, GRHL1, PTPN9, OSTM1, MRPL23, TLN2, ZFP57, NKX1-2, ABCC8, SLC25A29, ARMC6, RRP12,
PGAM4, UBE2O, PAIP2B, HDAC10, REV3L, AMFR, EIF3B, SNX8, YY1AP1, MTCL2, SLC4A7, AGAP1, NAT9, SLC38A12, XRCC2, GABRD, RICTOR, LEPROTL1, TNFRSF13C, ESPN, DST, BEND6, ZNF775, NRBP2, CATSPERD,
PSPC1, HHEX, ZNF57, UROS, COTL1, ZBTB18, SH3KBP1, PGAM5, HMG20A, PDCD11, PSTK, ITGB1BP1, HOXD1, VAX1, SLC6A20, BOD1L1, TKT, NAA10, KBTBD12, TCF25, LUC7L, COBL, EMC6, TAX1BP3, CIMIP2C,
ZNF296, SLC1A2, CPSF3, MTSS2, CYP20A1, ALG6, GPR63, MCM9, PCBD1, MYRF, CCDC90B, CTPS2, NPRL3, NOP2, AHCTF1, RHOXF2, CERS3, QSER1, KANK1, NDUFB4, TMEM229A, POMK, TMEM87B, ABHD14A-ACY1, REM2,
SLC38A10, HSDL1, DNAAF1, SS18L2, DPF3, INO80C, OSCAR, SRSF1, HIBADH, CTDP1, PRKD3, ECHDC2, POMT1, RBM4B, MTHFD1L, ENOX1, ERMARD, DYNLT2, AGFG2, EDNRA, F8, SNX32, TPR, ODR4, CMTR2,
TIAM1, NAA50, ATP6V1A, MMP23B, DUSP10, GSAP, GLOD4, MRM3, HOOK1, SYCE2, PYCARD, VMAC, IL10RA, NPY5R, SH3D19, ATP6V1D, TARDBP, STARD13, PDPR, SRRD, HPS4, CUX1, TBXT, UBE2Q2, CDCA5,
ZFPL1, SHC3, WNT7A, KASH5, IDH2, PDE10A, NHEJ1, SCN3B, NKRF, GTPBP4, FAM220A, SMIM10L3, MCRIP2, PHF20, PAIP2, MIMS2, BIRC6, SLC25A22, WEE2, DENND11, H2AX, COMMD7, PDE4A, REL, PAPSS1,
TUBB8, INO80E, ABCF1, FTH1, GRIN2C, FITM2, IGF2BP3, CRELD1, PRR14L, KLHL29, SHROOM1, DGKG, COLGALT1, FRRS1L, DYM, FLT3, RAPGEF6, PDK3, TBX21, PPP2R2C, BRI3BP, PROKR2, ABCB6, CEP131, CXCL14,
RBBP4, DDX3X, YY2, MRPL20, CDC123, XKR5, XPO6, NAXD, NEK3, LEMD2, SPTAN1, GPR139, CLIC1, NR2C2, RPRML, CDKL5, GTSE1, TK1, AFMID, TBC1D2B, SH2D7, PRG2, HAND2, AAGAB, MIB1,
DCAF5, CDK20, STPG4, TMED3, SMURF1, LGI3, CEP20, DLX5, RWDD2A, PGM3, KIAA1549L, SEMA4F, ITGB2, ERG, PLAGL1, PNPLA5, SMCHD1, ADNP, TCF7L1, CAMTA1, OLFML2A, CYP51A1, MZF1, ARFGAP2, PPP2R5A,
LIPT1, TSGA10, CYP7B1, PIEZO2, ZNF674, CHTF18, POLA1, TPD52L2, MZT2B, YY1, TIMM22, TUBB, CHDH, LRRC63, PHTF2, TOX4, MDC1, ITPRID2, TMEM222, ZGPAT, CFAP92, DENND4A, MORC1, PTPN1, NF2,
LRRC3B, PRDX5, SSBP4, LEMD1, MAPK1, ILDR2, MAEL, KCNB2, KIAA2013, DPCD, TM7SF3, CD34, FKBP1A, CPLANE1, SLC43A1, TMBIM1, SLC26A5, PATJ, EFCAB14, RBX1, SIL1, INSL3, TENT4B, COL4A1, JMJD8,
SERBP1, PLSCR1, PRDM16, DMGDH, SLC45A4, KAT6A, ZDHHC17, RAD9A, ZNF135, CLPX, POTEA, MRPL45, DNA2, ZNF239, LRRN1, TTC19, DNLZ, GANAB, TAOK3, DLG5, ASF1B, BLTP3A, AUH, FAM117B, GOLGA8A,
WNT10A, PSD2, VCP, AGK, TRMT2A, FAM217B, PTGER4, CREBZF, OTUD5, ZFR2, NUP85, AP2S1, SNAP91, VRK3, AMIGO3, GBX2, TUG1, MORC2, VAMP7, SLF2, TMEM132E, TNFSF9, NSDHL, ZIC2, CELF5,
ATP12A, FADS6, EIF4A3, RBPMS, MARCHF1, FLVCR1, ELF4, MAD2L1, CENPU, GABRE, COCH, KTI12, F2R, ARHGEF7, CACNB2, FKBP5, RIPK1, B9D1, BRME1, ZNF141, KCNK1, HSBP1L1, RPL22L1, EXOC5, GCHFR,
HECW1, U2SURP, RIC1, STT3B, ARHGEF5, TFG, CMPK2, EPB41L2, GARIN5A, PSD4, EPHB4, MIOS, MIS18BP1, CCDC144A, METAP1, SLC15A4, SNX3, SLC6A17, IRX3, MLXIP, TNFRSF11A, LRMDA, ZZEF1, STX1B, MLEC
